Organism: Homo sapiens
Source: Harmonizome dataset GeneSigDB Published Gene Signatures
Set type: PubMedID
Association: gene-PubMedID associations by PubMedID of publication reporting gene signature
Measurement: association by data aggregation

Genes (253):
ACTR2 ADGRE2 ADGRE5 ADRB2 AK5 ALOX5 ALOX5AP ANGPT2 ANXA2P2 ARHGAP18 ARRB1 ATL3 ATP6V1B2 ATP6V1C1 ATP6V1D AUNIP AURKA AZU1 BIK BORA BPI C1GALT1C1 C3AR1 CACNB4 CALCRL
CALML4 CCDC148 CCL1 CCL4 CCL5 CCNA1 CCT5 CD180 CD1C CD24P4 CD33 CD36 CD3D CD86 CD9 CD93 CD96 CDC50A CDKN2A CEACAM6 CFD CGAS CHI3L1 CLC CLEC12A
CLEC4D CLEC4E CLECL1 COA7 COCH COMMD8 COTL1 COX17 CST7 CSTA CTSA CTSC CTSG CXCL1 CXCL10 CYBB CYP2E1 DEFA4 DENND3 DEPDC7 DHRS3 DLAT DLEU2 DOK2 DPH3
DSCC1 DUSP6 EDIL3 EFHD2 ENC1 ERI1 EXOSC3 F13A1 FAM107B FBXO22 FCER1G FCGR1A FCGR2B FCGR2C FNDC3B FOXC1 FUCA2 FYB1 GADD45B GNPDA1 GPR160 GPR34 GPR65 GPR84 GRPEL1
GTSF1 H2AC14 HAVCR2 HBEGF HCAR2 HCAR3 HCK HCST HGF HILPDA HLX HOMER3 HP HPGD HS3ST1 HVCN1 ICAM1 IDH1 IDH3A IER3 IFI30 IKBIP IL13RA1 IL1RN IL2RA
IL2RG IL3RA IL7R INHBA IRX3 ITGB2 JPT1 KIF2C KYNU LCMT2 LGALS1 LPAR6 LPXN LRG1 LY86 MAMDC2 ME1 MGAT4A MILR1 MIMS1 MIR21 MIR601 MKKS MNDA MPO
MS4A3 MTA3 MTHFD2 MYC MYO1B MYO1F NABP1 NAGA NAIP NCF2 NCF4 NDUFAF1 NEK6 NEXN NIBAN1 NRG4 NRIP3 P2RY14 PAK1IP1 PARP8 PDE9A PDGFA PDK1 PDLIM1 PDSS1
PGM2 PIEZO2 PIGK PIWIL4 PLAUR PLIN2 PMCH PNP PPBP PPCDC PPIF PRAME PRKAR1A PRKCD PRR5L PRSS21 PTH2R PTX3 PUS7 PXK PYHIN1 RAB20 RAB8A RABIF RASGRP3
RASSF4 REEP5 RGS18 RHEX RNASE2 RPP40 RRM2 RXFP1 S100A11 S100A16 S100A8 S100P S100Z SAMHD1 SH2D1A SKA2 SLC31A2 SLC43A3 SLC6A6 SLC7A6 SPCS2 STX7 SUCNR1 TACSTD2 TCN1
TESC TIGAR TIMP1 TM4SF1 TMEM33 TMX1 TNF TNFRSF4 TNFSF13B TREM1 TRGC2 TRGV7 TRGV9 TRIP13 TUBB6 TXNL4B TYROBP UBASH3B UGCG UTS2 VNN1 VSTM1 WDR4 WSB2 WT1
WT1-AS ZNF253 ZWINT

Gene list: 20371479-TableS2
Study: PMID:20371479
Link: http://genesigdb.org/genesigdb/signaturedetail.jsp?signatureId=20371479-TableS2
